Organism: Mus musculus
Source: Rat Genome Database disease ontology annotations
Further genes annotated only to more specific terms: 370
Evidence codes: IMP mutant phenotype; ISO sequence orthology

Genes annotated directly (53):
- Gata4 (GATA binding protein 4): ISO from CTD PMID:31190750
- F12 (coagulation factor XII (Hageman factor)): ISO from ClinVar PMID:25741868
- Apob (apolipoprotein B): ISO from CTD PMID:31186542
- Bdkrb2 (bradykinin receptor, beta 2): ISO from CTD PMID:16514058
- Podxl (podocalyxin-like): ISO from CTD PMID:22016802
- F5 (coagulation factor V): ISO from ClinVar PMID:25741868
- Itga2b (integrin alpha 2b): ISO from ClinVar PMID:10607701
- Vegfa (vascular endothelial growth factor A): ISO from CTD PMID:31068094
- F8 (coagulation factor VIII): ISO from ClinVar PMID:11442643 | treatment, ISO PMID:24931420
- Avpr1a (arginine vasopressin receptor 1A): ISO PMID:14647048
- Cxcl2 (C-X-C motif chemokine ligand 2): ISO PMID:18434445
- Il11 (interleukin 11): ISO from CTD PMID:17980069
- Bnip3 (BCL2/adenovirus E1B interacting protein 3): ISO PMID:21193900
- Stxbp2 (syntaxin binding protein 2): ISO from CTD PMID:30696774
- Nqo1 (NAD(P)H dehydrogenase, quinone 1): ISO from CTD PMID:27581200
- Hspd1 (heat shock protein 1 (chaperonin)): ISO PMID:16288780
- Serpine1 (serine (or cysteine) peptidase inhibitor, clade E, member 1): ISO from ClinVar PMID:25741868; ISO PMID:26970714 | treatment, ISO PMID:9263399
- Actn1 (actinin, alpha 1): ISO from ClinVar PMID:25741868
- F11 (coagulation factor XI): ISO from ClinVar PMID:23305485
- Mpl (Mpl proto-oncogene, thrombopoietin receptor): ISO from ClinVar PMID:25741868
- Ren1 (renin 1 structural): ISO from CTD PMID:6991409
- Itgb3 (integrin beta 3): ISO from CTD PMID:16153930
- Vkorc1 (vitamin K epoxide reductase complex, subunit 1): ISO from CTD PMID:20597268
- Agt (angiotensinogen): ISO PMID:19733287
- Pomc (pro-opiomelanocortin-alpha): ISO from CTD PMID:1267567; ISO PMID:16403465
- F3 (coagulation factor III, tissue factor): IMP PMID:8692802 | treatment, ISO PMID:37659813
- Il1a (interleukin 1 alpha): ISO PMID:9326742
- Cyp2c65 (cytochrome P450, family 2, subfamily c, polypeptide 65): ISO from CTD PMID:18429757
- Gp9 (glycoprotein 9 platelet): ISO from ClinVar PMID:25539746
- Entpd1 (ectonucleoside triphosphate diphosphohydrolase 1): IMP PMID:10470077
- F2 (coagulation factor II): IMP PMID:9636195; ISO PMID:20664909; ISO PMID:23481505; 1 more
- Gata6 (GATA binding protein 6): ISO from CTD PMID:31190750
- Tnfrsf8 (tumor necrosis factor receptor superfamily, member 8): ISO from CTD PMID:29984229
- Src (src proto-oncogene, non-receptor tyrosine kinase): ISO from ClinVar PMID:25741868
- Plat (plasminogen activator, tissue): ISO from CTD PMID:15016487
- Fos (Fos proto-oncogene, AP-1 transcription factor subunit): ISO from CTD PMID:7844257
- Ptgs1 (prostaglandin-endoperoxide synthase 1): ISO from ClinVar PMID:25741868
- P2ry12 (purinergic receptor P2Y, G-protein coupled 12): ISO from CTD PMID:11196645
- Cav1 (caveolin 1, caveolae protein): ISO PMID:22954805
- Vwf (Von Willebrand factor): ISO from ClinVar PMID:10845912
- Serpinf2 (serine (or cysteine) peptidase inhibitor, clade F, member 2): ISO PMID:10583218
- Fermt3 (fermitin family member 3): ISO from CTD PMID:18278053
- Cryab (crystallin, alpha B): ISO PMID:17293487
- F10 (coagulation factor X): ISO from ClinVar PMID:25741868; ISO PMID:8073392
- Epha7 (Eph receptor A7): ISO from CTD PMID:30357299
- Serpinc1 (serine (or cysteine) peptidase inhibitor, clade C (antithrombin), member 1): ISO from ClinVar PMID:1483705
- Gata2 (GATA binding protein 2): IMP PMID:22996665
- Cxcl1 (C-X-C motif chemokine ligand 1): ISO PMID:20117814
- Fgg (fibrinogen gamma chain): ISO from ClinVar PMID:25741868
- Plau (plasminogen activator, urokinase): ISO from CTD PMID:15502123
- F13a1 (coagulation factor XIII, A1 subunit): IMP PMID:12529747; ISO from ClinVar PMID:20179087
- F7 (coagulation factor VII): ISO from CTD PMID:12707733; ISO from ClinVar PMID:25741868
- Gp1ba (glycoprotein 1b, alpha polypeptide): ISO from ClinVar PMID:25741868

Disease: Hemorrhage
Bleeding or escape of blood from a vessel.
Identifier: DOID:9008217
Synonyms: Bleeding; Hemorrhages
Parent terms: is a Pathologic Processes
Child terms with annotated genes: platelet-type bleeding disorder 8 (2); platelet-type bleeding disorder 21 (1); platelet-type bleeding disorder 9 (1); platelet-type bleeding disorder 18 (1); platelet-type bleeding disorder 15 (2); platelet-type bleeding disorder 20 (1); platelet-type bleeding disorder 11 (1); purpura (74); hemarthrosis (3); Hematuria (38); Hemorrhagic Shock (60); Intracranial Hemorrhages (196); Pulmonary Hemorrhage (4); Hemoptysis (1); Exsanguination (1); Eye Hemorrhage (7); Platelet-Type Bleeding Disorder 13 (2); Hematoma (12); Uterine Hemorrhage (13); Hemoperitoneum (1); Epistaxis (62); Gastrointestinal Hemorrhage (22); Ecchymosis (5)
